Organism: Caenorhabditis elegans
Source: Gene Ontology annotations
Aspect: cellular component
Evidence codes: IBA biological aspect of ancestor

Genes annotated directly (3):
- imp-1 (IntraMembrane Protease (IMPAS) family): is active in, IBA
- imp-3 (IntraMembrane Protease (IMPAS) family): is active in, IBA
- imp-2 (Intramembrane protease 2): is active in, IBA

Further genes annotated to more specific terms (3):
rps-26, rps-28, rpl-27

GO term: cytoplasmic side of endoplasmic reticulum membrane
The leaflet of the endoplasmic reticulum membrane that faces the cytoplasm, including any protein embedded in, attached to, or peripherally associated with it.
Identifier: GO:0098554
Parent terms: is a cytoplasmic side of membrane; part of endoplasmic reticulum membrane
Child terms with annotated genes: cytoplasmic side of rough endoplasmic reticulum membrane (3)
